# plus-end-directed organelle transport along microtubule (GO:0072386)

Organism: Homo sapiens
Source: miEAA, GO Annotations indirect mature

microRNAs (23):
- hsa-miR-1915-5p
- hsa-miR-2276-3p
- hsa-miR-3157-3p
- hsa-miR-34c-5p
- hsa-miR-3677-5p
- hsa-miR-3926
- hsa-miR-4312
- hsa-miR-4527
- hsa-miR-4772-3p
- hsa-miR-4793-5p
- hsa-miR-4796-3p
- hsa-miR-518a-5p
- hsa-miR-520g-3p
- hsa-miR-520h
- hsa-miR-527
- hsa-miR-548q
- hsa-miR-548s
- hsa-miR-6503-5p
- hsa-miR-6741-5p
- hsa-miR-6886-3p
- hsa-miR-8063
- hsa-miR-874-3p
- hsa-miR-938
